ligase activity, forming carbon-nitrogen bonds
Candida albicans SC5314, Gene Ontology annotations

Catalysis of the joining of two molecules, or two groups within a single molecule, via a carbon-nitrogen bond, with the concomitant hydrolysis of the diphosphate bond in ATP or a similar triphosphate.

Identifier: GO:0016879
Parent terms: is a ligase activity
Child terms with annotated genes: CTP synthase activity (1); GMP synthase activity (1); adenylosuccinate synthase activity (1); argininosuccinate synthase activity (1); biotin--[biotin carboxyl-carrier protein] ligase activity (1); carbamoyl-phosphate synthase (ammonia) activity (1); formate-tetrahydrofolate ligase activity (1); nicotinate phosphoribosyltransferase activity (1); phosphoribosylamine-glycine ligase activity (1); urea carboxylase activity (1); acid-ammonia (or amide) ligase activity (2); acid-amino acid ligase activity (7); cyclo-ligase activity (3); carbon-nitrogen ligase activity, with glutamine as amido-N-donor (9); tRNA(Ile)-lysidine synthase activity (1)
Aspect: molecular function
Evidence codes: IEA electronic annotation

Genes annotated directly (1):
- CAALFM_C604510CA (uncharacterized protein): enables, IEA

Further genes annotated to more specific terms (29):
- ADE1 (phosphoribosylaminoimidazolesuccinocarboxamide synthase)
- CAALFM_C208530CA (putative asparagine synthase)
- CAALFM_C201530CA (glutamine-dependent NAD(+) synthetase)
- ADE12 (adenylosuccinate synthase)
- URA7 (CTP synthase)
- CAALFM_C105610WA (glutamyl-tRNA(Gln) amidotransferase subunit)
- CAALFM_C701280CA (dihydrofolate synthase)
- BIO4
- MIS12 (Mis12p)
- GLN1 (glutamate--ammonia ligase)
- CAALFM_C204380CA (tetrahydrofolate synthase)
- CAALFM_C305760WA (phosphopantothenate--cysteine ligase)
- PAN6 (pantoate--beta-alanine ligase)
- GUA1 (GMP synthase (glutamine-hydrolyzing))
- CAALFM_C102020WA (5-formyltetrahydrofolate cyclo-ligase)
- NPT1 (nicotinate phosphoribosyltransferase)
- ADE6 (phosphoribosylformylglycinamidine synthase)
- URA2 (bifunctional carbamoylphosphate synthetase/aspartate transcarbamylase)
- BPL1
- CAALFM_C504710WA (glutamyl-tRNA(Gln) amidotransferase subunit)
- GSH2 (glutathione synthase)
- CPA1 (carbamoyl-phosphate synthase (glutamine-hydrolyzing))
- CAALFM_C203830WA (diphthine--ammonia ligase)
- ADE5,7 (bifunctional aminoimidazole ribotide synthase/glycinamide ribotide synthase)
- ARG1 (argininosuccinate synthase)
- DUR1,2 (bifunctional urea carboxylase/allophanate hydrolase)
- GCS1 (glutamate--cysteine ligase)
- ASN1 (asparagine synthase (glutamine-hydrolyzing) 2)
- CPA2 (carbamoyl-phosphate synthase (glutamine-hydrolyzing))
